# metaphyseal anadysplasia 2

Organism: Homo sapiens
Source: GenCC gene-disease validity submissions

Genes (1):
- MMP9 (matrix metallopeptidase 9): limited (unknown, Labcorp Genetics (formerly Invitae)) PMID:9590175 PMID:19615667; strong (autosomal recessive, PanelApp Australia) PMID:19615667 PMID:28342220

Identifier: MONDO:0013113
